schwann cell, large intestine
Homo sapiens, Human Reference Atlas ASCT+B tables

Located in: nerve
Organ: large intestine

Gene markers (1):
S100 calcium binding protein A2

Protein markers (1):
- S100 calcium binding protein A2
